Organism: Canis lupus familiaris
Source: Gene Ontology annotations
Aspect: biological process
Evidence codes: IEA electronic annotation

Genes annotated directly (3):
- TNFRSF11A (TNF receptor superfamily member 11a): involved in, IEA
- NR1D1 (nuclear receptor subfamily 1 group D member 1): involved in, IEA
- EGR1 (early growth response 1): involved in, IEA

GO term: circadian temperature homeostasis
Any homeostatic process in which an organism modulates its internal body temperature at different values with a regularity of approximately 24 hours.
Identifier: GO:0060086
Synonyms: circadian thermoregulation
Parent terms: is a temperature homeostasis; is a circadian rhythm
